H3 histone acetyltransferase complex
Danio rerio, Gene Ontology annotations

A multisubunit complex that catalyzes the acetylation of histone H3.

Identifier: GO:0070775
Synonyms: H3 HAT complex
Parent terms: is a histone acetyltransferase complex
Child terms with annotated genes: MOZ/MORF histone acetyltransferase complex (5)
Aspect: cellular component
Evidence codes: IEA electronic annotation

Genes annotated directly (1):
- kat6b (lysine acetyltransferase 6B): part of, IEA

Further genes annotated to more specific terms (4):
brpf3b brpf3a brd1b meaf6
